# TG(20:0/24:1(15Z)/16:1(9Z))

Organism: Homo sapiens
Source: Harmonizome dataset HMDB Metabolites of Enzymes
Set type: metabolite
Association: protein-metabolite associations by manual literature curation
Measurement: association by literature curation

Genes (34):
LIPC, APOA5, PNPLA4, CPT1A, PNLIP, CES1, LIPG, MOGAT2, LIPF, P4HB, APOC3, CETP, LIPA, MOGAT1, LPL, APOE, PLB1, APOA4, CPT2, PNLIPRP2, DGAT1, PNPLA3, CPT1B, PNLIPRP1, CD36,
LIPE, CEL, MTTP, MOGAT3, MGLL, APOB, SLC27A1, APOA1, DGAT2

Link: http://www.hmdb.ca/metabolites/HMDB45845
